Set: GOBP_RESPONSE_TO_VITAMIN_B6
Species: Homo sapiens
Database: MSigDB 2026.2.Hs, GO biological process
Description: response to vitamin B6
Exact source: GO:0034516

Members (7):
- ABRAXAS2 (abraxas 2, BRISC complex subunit)
- ALPL (alkaline phosphatase, biomineralization associated)
- BABAM1 (BRISC and BRCA1 A complex member 1)
- BABAM2 (BRISC and BRCA1 A complex member 2)
- BRCC3 (BRCA1/BRCA2-containing complex subunit 3)
- KYNU (kynureninase)
- SHMT2 (serine hydroxymethyltransferase 2)
